Organism: Mus musculus
Source: Mouse Genome Informatics, Mammalian Phenotype annotations of single-gene genotypes

Genes whose perturbation gives this phenotype (16):
- Bmpr2 (bone morphogenetic protein receptor type 2): Bmpr2<tm1.1Pley>/Bmpr2<tm1.1Pley> PMID:24116187
- Ddx3x (DEAD box helicase 3, X-linked): Ddx3x<tm1.2Lyou>/Y PMID:27179789
- Efnb2 (ephrin B2): Efnb2<tm1Henk>/Efnb2<tm1Henk> PMID:15223333
- Fktn (fukutin): Fktn<tm1Ttd>/Fktn<tm1Ttd> PMID:15837576
- Gcsh (glycine cleavage system protein H (aminomethyl carrier)): Gcsh<em1(IMPC)H>/Gcsh<em1(IMPC)H> PMID:33569080
- Hspd1 (heat shock protein 1 (chaperonin)): Hspd1<Gt(OST171441)Lex>/Hspd1<Gt(OST171441)Lex> PMID:20393889
- Htt (huntingtin): Htt<tm1Hay>/Htt<tm1Hay> PMID:7774020
- Kdm1a (lysine (K)-specific demethylase 1A): Kdm1a<Gt(RRK075)Byg>/Kdm1a<Gt(RRK075)Byg> PMID:21357675
- Lonp1 (lon peptidase 1, mitochondrial): Lonp1<tm1Otin>/Lonp1<tm1Otin> PMID:25017063
- Nes (nestin): Nes<tm1Dopa>/Nes<tm1Dopa> PMID:20963821
- Palb2 (partner and localizer of BRCA2): Palb2<Gt(CG0691)Wtsi>/Palb2<Gt(CG0691)Wtsi> PMID:20484223
- Q (quinky): Q/Q
- Secisbp2 (SECIS binding protein 2): Secisbp2<tm1a(EUCOMM)Wtsi>/Secisbp2<tm1a(EUCOMM)Wtsi> PMID:24274065
- Spint2 (serine protease inhibitor, Kunitz type 2): Spint2<Gt(KST272)Byg>/Spint2<Gt(KST272)Byg> PMID:22952456
- Sprn (shadow of prion protein): Sprn<em1Jvt>/Sprn<em1Jvt> PMID:32317725
- Supv3l1 (suppressor of var1, 3-like 1 (S. cerevisiae)): Supv3l1<tm1Whle>/Supv3l1<tm1Whle> PMID:22562243

Further genes annotated to more specific terms (44):
Amot, Apc, Bcas3, Cdk2ap1, Cops6, Ctdnep1, Dad1, Dsg2, Eef1e1, Egfr, Exosc1, Fgfr1, Fgl2, Gapdh, Gdf3, Gne, Hars2, Hba, Hif1a, Ilk, Kmt2b, l4Jus29, Lig3, Med1, Myl1,
Nelfb, Nf2, Nfe2l1, Nhlrc2, Nr5a2, Pdcd10, Rab6a, Rai1, Rangap1, Rgs4, Slc34a2, Slc40a1, Smad4, Stim1, Tfap2c, Tnnt2, Trit1, Wdr1, Zfp949

Phenotype: embryonic lethality between implantation and placentation, incomplete penetrance
the appearance of lower than Mendelian ratios of organisms of a given genotype due to death of some, but not all of the organisms between the point of implantation and the initiation of placentation (Mus: E4.5 to less than E9)
Identifier: MP:0011105
Synonyms: partial embryonic lethality between implantation and placentation
Parent terms: is a embryonic lethality between implantation and placentation; is a embryonic lethality prior to organogenesis, incomplete penetrance
Child terms with annotated genes: embryonic lethality between implantation and somite formation, incomplete penetrance (27); embryonic lethality between somite formation and embryo turning, incomplete penetrance (20)
